microRNA set: adrenergic receptor binding (GO:0031690)
Species: Mus musculus
Database: miEAA, GO Annotations indirect mature

microRNAs (1):
mmu-miR-375-3p
